PTPRD (Homo sapiens): relations recorded in curated interaction databases

PTPRD interacts with ABCG8 (IntAct/BioGRID) [PMID 28514442, 33961781]; ABLIM1 (IntAct/BioGRID) [PMID 22305495]; ACE2 (BioGRID) [PMID 37499664]; ALB (BioGRID) [PMID 15174051]; ANKRD26P1 (BioGRID) [PMID 33961781]; APOA1 (BioGRID) [PMID 15174051]; ARHGAP36 (IntAct/BioGRID) [PMID 28514442]; ATF2 (BIND) [PMID 15546613]; AURKA (IntAct/BioGRID) [PMID 22305495]; AVPR1B (BioGRID) [PMID 33961781]; BIN1 (IntAct) [PMID 31413325]; BMX (IntAct/BioGRID) [PMID 22305495]; CD83 (IntAct/BioGRID) [PMID 28514442, 33961781]; CDH1 (BioGRID) [PMID 21126580]; CLDND1 (BioGRID) [PMID 33961781]; COPG2 (IntAct/BioGRID) [PMID 27880917]; CSNK1D (IntAct/BioGRID) [PMID 22305495]; CSNK1E (IntAct/BioGRID) [PMID 22305495]; DDX17 (BioGRID) [PMID 22305495]; DDX54 (IntAct/BioGRID) [PMID 22305495]; DSC3 (IntAct/BioGRID) [PMID 27880917]; E2F1 (BIND) [PMID 11799067]; E2F4 (BIND) [PMID 11799067, 15525513, 15782160]; EGFR (IntAct/BioGRID) [PMID 24189400, 31980649]; EIF3F (BioGRID) [PMID 31527668].
PTPRD interacts with EPHA8 (IntAct/BioGRID) [PMID 22305495]; ERG (IntAct) [PMID 35914814]; FERMT2 (IntAct) [PMID 31413325]; FFAR1 (BioGRID) [PMID 33961781]; FURIN (BioGRID) [PMID 33961781]; FYN (IntAct/BioGRID) [PMID 28514442]; GPC4 (BioGRID) [PMID 25624497]; GPR37 (IntAct/BioGRID) [PMID 28514442]; GRIK1 (IntAct) [PMID 35914814]; HADHA (IntAct/BioGRID) [PMID 27880917]; HADHB (IntAct/BioGRID) [PMID 27880917]; HCRTR2 (BioGRID) [PMID 33961781]; HEXIM1 (BioGRID) [PMID 29845934]; HNRNPH1 (BioGRID) [PMID 26760575]; HUNK (IntAct) [PMID 35914814]; ICOSLG (IntAct/BioGRID) [PMID 28514442, 33961781]; IFI16 (BioGRID) [PMID 31665637]; IL17RD (IntAct/BioGRID) [PMID 28514442, 33961781]; IL1RAP (BioGRID) [PMID 22357843]; IL1RAPL1 (BioGRID) [PMID 21926414]; IL20RA (IntAct/BioGRID) [PMID 28514442]; IL2RG (IntAct/BioGRID) [PMID 26186194, 28514442]; IL32 (BioGRID) [PMID 33961781]; IL3RA (BioGRID) [PMID 33961781]; IRS1 (IntAct/BioGRID) [PMID 22305495].
PTPRD interacts with IZUMO1 (IntAct/BioGRID) [PMID 28514442, 33961781]; JUN (BIND) [PMID 15546613]; KCNC3 (BioGRID) [PMID 33961781]; KCNJ6 (IntAct) [PMID 35914814]; KCNK18 (BioGRID) [PMID 33961781]; KIR2DL1 (BioGRID) [PMID 33961781]; LAMTOR1 (BioGRID) [PMID 33961781]; LGALS1 (BioGRID) [PMID 33961781]; LILRB4 (IntAct/BioGRID) [PMID 28514442, 33961781]; LINGO2 (IntAct/BioGRID) [PMID 28514442, 33961781]; LITAF (IntAct/BioGRID) [PMID 28514442, 33961781]; LPAR6 (IntAct/BioGRID) [PMID 26186194, 28514442, 33961781]; LRRN1 (IntAct/BioGRID) [PMID 28514442, 33961781]; LRRN2 (BioGRID) [PMID 33961781]; LRRTM2 (IntAct/BioGRID) [PMID 26186194, 28514442]; MARCHF2 (BioGRID) [PMID 33961781]; MARK2 (IntAct/BioGRID) [PMID 22305495]; MATK (BioGRID) [PMID 22305495]; MCOLN2 (BioGRID) [PMID 33961781]; MDM2 (IntAct) [PMID 20195357]; MECP2 (BIND) [PMID 14633992]; MILR1 (IntAct/BioGRID) [PMID 28514442]; MRAP2 (BioGRID) [PMID 33961781]; MTNR1A (IntAct/BioGRID) [PMID 26514267]; MTNR1B (IntAct/BioGRID) [PMID 26514267].
PTPRD interacts with MTSS1 (DIP/HPRD) [PMID 12570871]; MYC (BioGRID) [PMID 35013218]; NCOR1 (BIND) [PMID 15729358]; NCOR2 (BIND) [PMID 15729358]; NEK1 (IntAct/BioGRID) [PMID 22305495]; NEK2 (IntAct/BioGRID) [PMID 22305495]; NEK6 (IntAct/BioGRID) [PMID 22305495]; NIPAL1 (BioGRID) [PMID 33961781]; NLGN3 (IntAct/BioGRID) [PMID 28514442]; NMRAL1 (BioGRID) [PMID 31796584]; OPALIN (BioGRID) [PMID 33961781]; PAK6 (IntAct/BioGRID) [PMID 22305495]; PAN2 (BioGRID) [PMID 23398456]; PCDH20 (IntAct/BioGRID) [PMID 28514442, 33961781]; PCDHB1 (BioGRID) [PMID 33961781]; PCDHB16 (IntAct/BioGRID) [PMID 28514442, 33961781]; PCDHB6 (BioGRID) [PMID 33961781]; PCDHGA6 (BioGRID) [PMID 33961781]; PCDHGB4 (IntAct/BioGRID) [PMID 28514442, 33961781]; PEBP1 (BioGRID) [PMID 31536960]; PHGDH (BioGRID) [PMID 36147463]; PIANP (IntAct/BioGRID) [PMID 28514442, 33961781]; PIAS2 (BIND) [PMID 15580267]; PIGN (BioGRID) [PMID 33961781]; PLAC8L1 (BioGRID) [PMID 33961781].
PTPRD interacts with PLK1 (IntAct/BioGRID) [PMID 22305495]; PMEL (IntAct/BioGRID) [PMID 28514442, 33961781]; POLR2A (BIND) [PMID 15899964]; POTEA (BioGRID) [PMID 33961781]; PPFIA1 (BioGRID/HPRD) [PMID 8524829, 9624153]; PPFIA2 (BioGRID/HPRD) [PMID 9624153]; PPFIA3 (BioGRID/HPRD) [PMID 9624153]; PRRT3 (BioGRID) [PMID 33961781]; PTPRA (HPRD) [PMID 10777529]; PTPRE (HPRD) [PMID 12376545]; PTPRF (BioGRID/HPRD) [PMID 12376545, 22357843]; PTPRS (BioGRID/HPRD) [PMID 9566880, 22357843, 28675297]; RBL2 (BIND) [PMID 15525513]; RCAN1 (IntAct) [PMID 35914814]; RELT (BioGRID) [PMID 33961781]; RNF133 (BioGRID) [PMID 33961781]; RPL28 (IntAct/BioGRID) [PMID 28514442]; RRP1B (BioGRID) [PMID 19710015]; RSPH1 (IntAct) [PMID 35914814]; RYK (BioGRID) [PMID 33961781]; SAXO5 (IntAct/BioGRID) [PMID 28514442]; SCEL (BioGRID) [PMID 22305495]; SCN2B (IntAct/BioGRID) [PMID 26186194, 28514442, 33961781]; SEZ6L (BioGRID) [PMID 33961781]; SLAIN2 (IntAct/BioGRID) [PMID 22305495].
PTPRD interacts with SLC31A1 (BioGRID) [PMID 33961781]; SLCO4C1 (BioGRID) [PMID 33961781]; SLITRK1 (BioGRID) [PMID 25394468]; SMTNL2 (IntAct/BioGRID) [PMID 22305495]; STMN4 (IntAct/BioGRID) [PMID 28514442]; TAF1 (BIND) [PMID 15899964]; TBK1 (IntAct/BioGRID) [PMID 22305495]; TBXA2R (BioGRID) [PMID 33961781]; TGFA (BioGRID) [PMID 33961781]; TGFBR2 (BioGRID) [PMID 33961781]; TIGIT (BioGRID) [PMID 33961781]; TMEM150A (BioGRID) [PMID 33961781]; TMEM223 (IntAct/BioGRID) [PMID 28514442]; TMEM52B (IntAct/BioGRID) [PMID 28514442]; TNFRSF10A (BioGRID) [PMID 33961781]; TPCN2 (IntAct/BioGRID) [PMID 28514442]; TPP2 (IntAct/BioGRID) [PMID 27880917]; TRIM25 (BioGRID) [PMID 29117863]; TRIO (IntAct/BioGRID) [PMID 27880917]; TSSK2 (IntAct/BioGRID) [PMID 22305495]; UGT1A1 (BioGRID) [PMID 33961781]; ZDHHC11 (BioGRID) [PMID 33961781].